Organism: Mus musculus
Source: miEAA, miRTarBase mature

microRNAs (2):
- mmu-miR-1199-5p
- mmu-miR-1952

microRNA set: Rwdd2b
